Organism: Candida albicans SC5314
Source: Gene Ontology annotations
Aspect: biological process
Evidence codes: IMP mutant phenotype

Genes annotated directly (1):
- OPT7 (Opt7p): acts upstream of or within, IMP PMID:21994941

Further genes annotated to more specific terms (1):
- YCF1 (ATP-binding cassette glutathione S-conjugate transporter)

GO term: glutathione transmembrane transport
A process in which glutathione is transported across a membrane.
Identifier: GO:0034775
Synonyms: glutathione membrane transport; transmembrane glutathione transport
Parent terms: is a glutathione transport; is a tripeptide transmembrane transport
Child terms with annotated genes: glutathione transmembrane import into vacuole (1)
